GO term: holo-[acyl-carrier-protein] synthase activity
Species: Arabidopsis thaliana
Database: Gene Ontology annotations
Description: Catalysis of the reaction: CoA + substrate-serine = adenosine 3',5'-bisphosphate + substrate-serine-4'-phosphopantetheine. The transfer of the 4'-phosphopantetheine (Ppant) co-factor from coenzyme A to the hydroxyl side chain of the serine residue of acyl- or peptidyl-carrier protein (ACP or PCP) to convert them from the apo to the holo form.
Identifier: GO:0008897
Synonyms: 4'-phosphopantetheinyltransferase activity; alpha-aminoadipate reductase phosphopantetheinyl transferase activity; phosphopantetheinyltransferase activity
Parent terms: is a phosphotransferase activity, for other substituted phosphate groups
Aspect: molecular function
Evidence codes: IBA biological aspect of ancestor; IDA direct assay; IEA electronic annotation

Genes annotated directly (3):
- AT3G11470 (4'-phosphopantetheinyl transferase superfamily): enables, IDA PMID:26402847
- AT2G02765 (L-aminoadipate-semialdehyde dehydrogenase-phosphopantetheinyl transferase): enables, IEA; IBA
- AT2G02770 (4'-phosphopantetheinyl transferase domain protein): enables, IBA

Shown not to apply (1):
- AT3G11470 : enables, IDA PMID:26402847
